Organism: Homo sapiens
Source: ChEA3 tissue library, muscle
Content: genes co-expressed with the factor in samples of this tissue

Co-expressed genes (299):
MYO18A, SPEG, ACTN2, JPH2, SYNPO2L, DPF3, WNK2, UNC45B, LDB3, FAM78A, HRC, ALPK3, CASKIN2, DNMT3A, MICAL3, CELSR2, STYXL2, MYOM1, TMOD1, TPPP, RCSD1, SNTA1, NFYC, IQSEC1, ZNF592,
SMYD1, ENTREP1, ZNF710, DAB2IP, PHF2, PRSS45P, AHDC1, MLIP, MYH7B, ARVCF, KMT2D, PPP2R3B, CORO6, RILPL1, GBA2, MFN2, MADD, MLLT6, MYO18B, OBSCN, RALGPS1, MAU2, TNRC6C, RBM24, RERE,
SUN1, PRPF40B, CLUH, HSPB7, IGSF9B, RASGRP2, TRAPPC9, CAND2, IL3RA, FN3K, EEF1A2, SMARCD3, FAAH, KDM3B, USP2, MAVS, MEF2D, RBM20, TMEM94, RBM38, PICK1, DCAF5, EPHX2, LMTK2, ATP1B1,
MYH7, ACO2, SOBP, EPS15L1, FOXJ2, TOM1L2, CRY2, AFG3L2, GSE1, ARFGAP2, HDAC5, JUP, SVIL, UBE2O, MRPS25, DENND4B, SPTB, MINDY1, RPRD2, KLHL30, RANBP10, TACC2, TRAK1, TFEB, ASPSCR1,
USP19, ZNF672, PACS2, INPP5A, ZHX2, RMND5B, SDHA, CAMSAP1, SYNGR2, ACAD10, SBK1, ACSS2, ARHGEF10L, MIB2, CECR2, MAST2, CAMK2B, SLC29A2, FBXW4, ATP2A2, MYL3, ASB2, XIRP1, MVB12B, ADPRHL1,
PIK3C2B, PTP4A3, PHKA2, ATG2A, KIF13A, TMEM164, KAT8, BAG6, PANK4, OGDH, MAP4, STRIP2, MCF2L, PROB1, RYR1, REPIN1, CREBBP, C10orf71, ABTB2, DYSF, TMEM201, FAM53B, TRIM54, TNK2, EXD3,
ANO8, PNPLA7, THRA, DGKZ, ZNF423, SMTNL2, PRR12, CAP2, PDHA1, GATAD2B, DIP2C, JAG2, PRSS44P, VWA7, SCN4A, SCMH1, MTHFR, AMER1, IFNLR1, TAF4, ZXDC, SEMA4D, RNF150, KLC4, TBC1D4,
PCIF1, KIAA0319L, TSPOAP1, IDH2, RPTOR, RNF10, SEMA6C, MLYCD, PLEKHH3, LSMEM2, TNNI1, MTUS1, ZFPM2, FBRSL1, DNAJB5, ZDHHC11B, BCL7A, CS, SATB1, FYCO1, DCAF8, MYH14, TCEA3, INSR, ANKRD9,
FRMD3, KIAA1671, SRF, LGI4, ANK2, MIEF2, NECAB3, LARP4B, YPEL2, KIF1C, ENGASE, USP28, PDLIM5, PER1, YPEL1, CHCHD10, EEF2K, CCDC85C, HERC2, CCDC9B, CSRP3, SLC25A23, GFOD1, OPLAH, WASH2P,
SHANK3, ADCY1, NOXA1, MAN2A2, AKAP1, PPP1R12B, PRSS42P, MAPT, HSPB8, GTF2IRD1, NDUFA10, ATP2B2, JPH1, ASB16, ATP11A, RPAP1, CEP68, PRUNE1, PPP1R14C, LONRF2, FLII, PRKACA, GYS1, FHOD3, PPP1R3F,
SH3RF2, FILIP1, TLE2, PACSIN3, SLC20A2, FOXK1, MAPRE2, ROGDI, WIPF3, LARGE1, YBX2, DELE1, ALS2CL, ZNF142, CAMK2A, EXTL1, ZNF853, MYOZ2, TADA2B, SRCAP, MED24, TRPV1, FABP3, CCDC69, ECI1,
BZW2, CYTH1, TNNC1, TP53INP2, C2orf68, KCNT1, NDUFV1, ST3GAL2, RGMA, MLXIP, ACSF2, DGLUCY, DNAJB2, ECHDC2, IGHMBP2, RDH13, MOAP1, PPP1R1A, ZNRF1, ZC3H4, MCRIP2, PDK2, IDH3A, PNMT

Transcription factor: CASZ1 (castor zinc finger 1)
